microRNA set: neurexin family protein binding (GO:0042043)
Species: Homo sapiens
Database: miEAA, GO Annotations indirect mature

microRNAs (273):
hsa-miR-548ah-5p, hsa-miR-153-5p, hsa-miR-4768-5p, hsa-miR-520a-5p, hsa-miR-3150b-3p, hsa-miR-301b-5p, hsa-miR-6731-5p, hsa-miR-5698, hsa-miR-6841-3p, hsa-miR-6780a-3p, hsa-miR-6721-5p, hsa-miR-5197-5p, hsa-miR-4666b, hsa-miR-7704, hsa-miR-486-3p, hsa-miR-23a-3p, hsa-miR-942-5p, hsa-miR-3125, hsa-miR-520g-3p, hsa-miR-6514-3p, hsa-miR-5011-5p, hsa-miR-323a-3p, hsa-miR-4723-5p, hsa-miR-6128, hsa-miR-4649-3p,
hsa-miR-5584-5p, hsa-miR-6837-3p, hsa-miR-6818-3p, hsa-miR-6798-5p, hsa-miR-520h, hsa-miR-4731-5p, hsa-miR-30b-3p, hsa-miR-3154, hsa-miR-4689, hsa-miR-8064, hsa-miR-6133, hsa-miR-6785-5p, hsa-miR-5580-3p, hsa-miR-5787, hsa-miR-3180-5p, hsa-miR-129-2-3p, hsa-miR-124-3p, hsa-miR-615-5p, hsa-miR-3913-3p, hsa-miR-96-5p, hsa-miR-513b-5p, hsa-miR-6886-3p, hsa-miR-379-3p, hsa-miR-301a-5p, hsa-miR-6848-3p,
hsa-miR-6879-3p, hsa-miR-6810-3p, hsa-miR-593-3p, hsa-miR-5088-5p, hsa-miR-6743-5p, hsa-miR-8066, hsa-miR-4780, hsa-miR-550b-3p, hsa-miR-511-3p, hsa-miR-7150, hsa-miR-6847-3p, hsa-miR-6811-3p, hsa-miR-4695-5p, hsa-miR-5003-3p, hsa-miR-466, hsa-miR-4256, hsa-miR-4763-3p, hsa-miR-203b-5p, hsa-miR-4516, hsa-miR-1248, hsa-miR-365a-5p, hsa-miR-4505, hsa-miR-15b-3p, hsa-miR-890, hsa-miR-7111-3p,
hsa-miR-4797-5p, hsa-miR-6867-5p, hsa-miR-650, hsa-miR-5007-5p, hsa-miR-7855-5p, hsa-miR-148b-3p, hsa-miR-2681-3p, hsa-miR-4750-3p, hsa-miR-544a, hsa-miR-527, hsa-miR-1250-3p, hsa-miR-214-5p, hsa-miR-1910-3p, hsa-miR-4643, hsa-miR-3916, hsa-miR-5187-3p, hsa-miR-7111-5p, hsa-miR-6504-3p, hsa-miR-7113-3p, hsa-miR-6718-5p, hsa-miR-6858-5p, hsa-miR-603, hsa-miR-1827, hsa-miR-6760-5p, hsa-miR-6083,
hsa-miR-6808-5p, hsa-miR-125b-2-3p, hsa-miR-3680-5p, hsa-miR-4510, hsa-miR-6780b-3p, hsa-miR-574-5p, hsa-miR-518a-5p, hsa-miR-765, hsa-miR-6843-3p, hsa-miR-1271-5p, hsa-miR-3689a-3p, hsa-miR-4457, hsa-miR-200c-3p, hsa-miR-3199, hsa-miR-6870-5p, hsa-miR-1251-3p, hsa-miR-3153, hsa-miR-335-5p, hsa-miR-501-3p, hsa-miR-4789-3p, hsa-miR-8055, hsa-miR-4768-3p, hsa-miR-4740-3p, hsa-miR-4711-3p, hsa-miR-382-3p,
hsa-miR-525-5p, hsa-miR-302f, hsa-miR-3609, hsa-miR-6770-5p, hsa-miR-6778-3p, hsa-miR-887-5p, hsa-miR-190a-3p, hsa-miR-6837-5p, hsa-miR-4784, hsa-miR-6799-5p, hsa-miR-429, hsa-miR-6773-3p, hsa-miR-3941, hsa-miR-6794-5p, hsa-miR-378a-3p, hsa-miR-623, hsa-miR-129-5p, hsa-miR-940, hsa-miR-1243, hsa-miR-4446-3p, hsa-miR-4434, hsa-miR-6129, hsa-miR-5011-3p, hsa-miR-3185, hsa-miR-17-5p,
hsa-miR-7-1-3p, hsa-miR-6797-5p, hsa-miR-149-3p, hsa-miR-4753-3p, hsa-miR-6801-3p, hsa-miR-449c-3p, hsa-miR-6890-5p, hsa-miR-4685-3p, hsa-miR-6127, hsa-miR-30c-2-3p, hsa-miR-631, hsa-miR-182-5p, hsa-miR-329-3p, hsa-miR-6840-3p, hsa-miR-6884-5p, hsa-miR-7106-5p, hsa-miR-6739-5p, hsa-miR-1238-3p, hsa-miR-6851-5p, hsa-miR-139-3p, hsa-miR-6867-3p, hsa-miR-6780a-5p, hsa-miR-1237-3p, hsa-miR-3622b-5p, hsa-miR-6754-3p,
hsa-miR-6833-3p, hsa-miR-3158-3p, hsa-miR-6875-3p, hsa-miR-362-3p, hsa-miR-6758-3p, hsa-miR-627-3p, hsa-miR-502-3p, hsa-miR-365b-5p, hsa-miR-1324, hsa-miR-670-3p, hsa-miR-30c-1-3p, hsa-miR-4716-3p, hsa-miR-3689d, hsa-miR-6733-5p, hsa-miR-6788-5p, hsa-miR-7-2-3p, hsa-miR-8485, hsa-miR-4688, hsa-miR-6511a-5p, hsa-miR-7110-3p, hsa-miR-6825-5p, hsa-miR-4524a-3p, hsa-miR-8052, hsa-miR-6130, hsa-miR-6809-3p,
hsa-miR-5690, hsa-miR-3654, hsa-miR-122-5p, hsa-miR-548aw, hsa-miR-1537-5p, hsa-miR-383-3p, hsa-miR-3689c, hsa-miR-485-5p, hsa-miR-7160-5p, hsa-miR-4469, hsa-miR-6817-3p, hsa-miR-8085, hsa-miR-6873-3p, hsa-miR-7515, hsa-miR-132-5p, hsa-miR-6134, hsa-miR-23b-3p, hsa-miR-219b-3p, hsa-miR-129-1-3p, hsa-miR-3689b-3p, hsa-miR-4705, hsa-miR-7113-5p, hsa-miR-200b-3p, hsa-miR-4728-5p, hsa-miR-4710,
hsa-miR-6507-5p, hsa-miR-412-3p, hsa-miR-26b-5p, hsa-miR-31-3p, hsa-miR-4685-5p, hsa-miR-6881-3p, hsa-miR-6864-3p, hsa-miR-6893-5p, hsa-miR-7977, hsa-miR-7703, hsa-miR-4736, hsa-miR-23c, hsa-miR-6859-5p, hsa-miR-3612, hsa-miR-4659b-3p, hsa-miR-3929, hsa-miR-4327, hsa-miR-1-3p, hsa-miR-3661, hsa-miR-6895-3p, hsa-miR-1207-5p, hsa-miR-6883-5p, hsa-miR-5197-3p, hsa-miR-106a-3p, hsa-miR-6779-5p,
hsa-miR-130b-5p, hsa-miR-1249-5p, hsa-miR-1972, hsa-miR-24-3p, hsa-miR-6831-3p, hsa-miR-130a-5p, hsa-miR-6888-3p, hsa-miR-6501-3p, hsa-miR-665, hsa-miR-4478, hsa-miR-3672, hsa-miR-4659a-3p, hsa-miR-4287, hsa-miR-5703, hsa-miR-3191-5p, hsa-miR-223-5p, hsa-miR-4722-5p, hsa-miR-5189-5p, hsa-miR-3120-5p, hsa-miR-1273h-5p, hsa-miR-4284, hsa-miR-3179, hsa-miR-1277-5p
